Compound: PD005116
Species: Homo sapiens
Database: Probes & Drugs

Targets (4):
- KIT (KIT proto-oncogene, receptor tyrosine kinase): biochemical pActivity 8.21
- KDR (kinase insert domain receptor): biochemical pActivity 7.32
- SRC (SRC proto-oncogene, non-receptor tyrosine kinase): biochemical pActivity 6.4
- LCK (LCK proto-oncogene, Src family tyrosine kinase): biochemical pActivity 7.72
